# Golgi cisterna (GO:0031985)

Organism: Danio rerio
Source: FishEnrichr library GO Cellular Component 2018
Set type: genes annotated to a Gene Ontology cellular component

Genes (11):
- gosr1 (golgi SNAP receptor complex member 1)
- golph3
- golph3l (golgi phosphoprotein 3 like)
- si:dkey-27b3
- yipf6 (Yip1 domain family, member 6)
- hid1b (HID1 domain containing b)
- si:ch73-390b10
- golga5 (golgin A5)
- necab3 (N-terminal EF-hand calcium binding protein 3)
- hid1a (HID1 domain containing a)
- golga2 (golgin A2)
